ZNF70 (zinc finger protein 70)
Homo sapiens, ChEA3, ARCHS4 co-expression library

Content: the 300 genes whose expression follows the factor's most closely across public RNA-seq samples

Co-expressed genes (300):
TRIM72, SLC35E3, CA5A, ZNF556, ZBTB8B, PCDHB1, ZBTB8A, ZNF506, ZNF793, RPS6KA5, FAM221A, TLCD2, NPFFR1, ZNF26, GEMIN6, PGBD4, TSLIG3C, CNR2, HNRNPA1P54, ZNF554, NMNAT1, HERC2P8, HERC2P5, METTL21A, ZNF713,
ZNF891, MPV17L, ZSWIM1, MORN3, HCAR1, GTF2IRD2, TCF23, TRIM41, TRIM73, ZNF445, LRRC57, TCEANC2, C5AR2, CNKSR3, MCF2L2, EFCAB11, PDE11A, RILPL1, KIR3DX1, ZNF850, ORC6, PSPN, AP4S1, TMEM266, ZNF320,
SHOX, CCDC122, ZNF8, ALG14, RBM22P2, SUZ12P1, OPA3, PKD1L2, ZNF665, ZNF774, RASGRP3, ACBD7, MOGAT3, XPNPEP3, TMEM192, SPIRE2, PDZD7, CACNA1A, PEX26, ZNF383, AFMID, AP1M1, BCAS4, OPHN1, ORC4,
SH2D3A, ZNF785, TSPAN10, PCDHA4, MRPS17P1, USP8, OR7D2, WTIP, PCDHGA6, C2CD3, SLC25A16, ZNF674, NUGGC, SCLY, ZNF431, IZUMO2, KIF6, BTBD7P1, AGO3, ACOT11, GDPGP1, SLC9A4, ZBTB25, OLA1P2, MTHFD2P1,
ATP1A4, MARVELD3, GABPB2, TFAP4, P2RX5-TAX1BP3, XKR9, SCAND2P, ZNF382, PDE4C, FBXL18, BNIP3P37, FBXO48, MYO3B, FAM110D, DAND5, ANKS4B, ADGRD2, SFI1, RDH13, PPARA, RHD, CCNB3P1, DAPK2, CATSPERG, NDUFV3,
HINFP, SLC36A2, TMEM212, CYSLTR1, METTL2B, PCSK7, SLC27A5, RNFT2, MGAT4C, BCDIN3D, ZNF716, MTND4P30, EBPL, WDPCP, ZNF490, NEK5, ZKSCAN3, NSRP1, NIFKP4, ZNF527, PXMP4, LINC02210, SCIMP, ADAMTS4, HELB,
TAF8, MTO1, FAM227A, ERCC4, TERB1, ZNF688, CLN3, SPRYD4, ZNF333, ZC3H8, OLA1P3, SLC25A45, PRR19, SLC26A8, SHISA9, LRRC37A, PPP5D1P, KPNA5, SPACA6, PLEKHD1, SPC25, SPATA17, MTFMT, ZBTB3, PCNX2,
MPLKIP, PPIL6, YIPF4, IDO2, OR7E94P, MARVELD2, ABCC9, ADAMTSL3, LRRC36, KLHL33, ZNF844, DMAC2L, PDCD6IPP2, F2RL3, NOL9, KCTD19, TOGARAM2, ZNF66, L2HGDH, IHO1, FAM228B, PCBD2, ZDHHC24, MS4A10, RPS6P20,
DISP2, ASB3, RAD51D, RHBG, ZNF829, TMEM105, ELOCP33, POLR2J3, CFAP74, HYKK, TTC7B, USHBP1, KCNG4, CDKL1, RPP14, CEACAM22P, GK5, ZNF557, LRRC74B, OPRD1, TMEM213, PLA2G4C, ZNF726, ABCA9, ZNF791,
NRDE2, CRPPA, ST3GAL2, SCUBE1, SLC14A2, FBXL20, CHRNA7, SPINK9, MAS1, BNIP3P28, FUT2, ORAI2, ZNF99, ZNF587, DHODH, STMND1, IFT22, NMTRS-TGA3-1, IGHD1-1, IGHD1-14, IGHD1-20, IGHD1-26, IGHD1-7, IGHD1OR15-1A, IGHD1OR15-1B,
IGHD2-21, IGHD4-11, IGHD4-17, IGHD4-23, IGHD4-4, IGHD4OR15-4A, IGHD4OR15-4B, IGHD5-12, IGHD5-18, IGHD5-24, IGHD5-5, IGHD5OR15-5A, IGHD5OR15-5B, IGHD6-13, IGHD6-19, IGHD6-25, IGHD6-6, IGHD7-27, IGHVIII-22-2, TRBD1, TRDD1, TRDD2, TRDD3, TRIM60P10Y, CCDC125,
ELOCP4, CEP43, TSLIG1, TSPY21P, IGHD3OR15-3A, IGHD3OR15-3B, DDX50P1, MTND3P3, KRTAP5-14P, PROSER3, ELOCP13, ABHD1, RIPPLY3, ISY1-RAB43, GNRHR2, ZNF273, EFCAB12, CHAF1B, DMC1, PPIAL4G, MYLK3, SLC52A1, FRMPD1, LYPD5, UBXN2A
